# MP_DECREASED_MACROPHAGE_CYTOKINE_PRODUCTION

Organism: Mus musculus
Source: MSigDB 2026.2.Mm, Mammalian Phenotype Ontology

reduced production of macrophage-derived cytokine(s) due to biosynthesis or secretion following a cellular stimulus, resulting in an decrease in its intracellular or extracellular levels

Members (16):
- Abhd16a (abhydrolase domain containing 16A)
- Btbd8 (BTB domain containing 8)
- Ccr6 (C-C motif chemokine receptor 6)
- Cln3 (CLN3 lysosomal/endosomal transmembrane protein, battenin)
- Map3k8 (mitogen-activated protein kinase kinase kinase 8)
- Mcam (melanoma cell adhesion molecule)
- Setd4 (SET domain containing 4)
- Snx8 (sorting nexin 8)
- Ticam1 (TIR domain containing adaptor molecule 1)
- Tlr2 (toll-like receptor 2)
- Tlr3 (toll-like receptor 3)
- Tlr4 (toll-like receptor 4)
- Tnf (tumor necrosis factor)
- Trim35 (tripartite motif-containing 35)
- Xaf1 (XIAP associated factor 1)
- Znfx1 (zinc finger, NFX1-type containing 1)

Exact source: MP:0011079
